# transmembrane transporter complex

Organism: Rattus norvegicus
Source: Gene Ontology annotations
Aspect: cellular component
Further genes annotated only to more specific terms: 439
Evidence codes: IBA biological aspect of ancestor; IEA electronic annotation; ISO sequence orthology

A transmembrane protein complex which enables the transfer of a substance from one side of a membrane to the other.

Genes annotated directly (2):
- Chrna10 (cholinergic receptor nicotinic alpha 10 subunit): part of, IBA
- Chrna9 (cholinergic receptor nicotinic alpha 9 subunit): part of, IBA

Genes annotated directly: part of, IEA; ISO (16):
Ace2, Cnga3, Cngb1, Cngb3, Slc30a1, Slc30a10, Slc30a5, Slc30a6, Slc30a7, Slc30a8, Slc3a1, Slc6a19, Slc7a5, Slc7a7, Slc7a8, Slc7a9

Genes annotated directly: part of, ISO (8):
Pdzk1ip1 Slc30a2 Slc30a3 Slc30a4 Slc3a2 Slc5a2 Slc7a11 Slc7a6

Identifier: GO:1902495
Parent terms: is a membrane protein complex; is a transporter complex
Child terms with annotated genes: monoatomic ion channel complex (286); respiratory chain complex I (57); respiratory chain complex III (14); respiratory chain complex IV (26); ATPase dependent transmembrane transport complex (63); S100A9 complex (1); mitochondrial pyruvate carrier complex (1)
